USP24 (Homo sapiens): relations recorded in curated interaction databases

USP24 interacts with AAR2 (BioGRID) [PMID 28515276]; AGRN (BioGRID) [PMID 29872149]; ARRB1 (IntAct/BioGRID) [PMID 17620599]; B3GAT1 (BioGRID) [PMID 33961781]; BMX (IntAct/BioGRID) [PMID 28514442, 32707033, 33961781]; BRD2 (BioGRID) [PMID 33257797]; BRD7 (BioGRID) [PMID 33257797]; C19orf38 (BioGRID) [PMID 33961781]; C3orf18 (BioGRID) [PMID 33961781]; CCAR2 (BioGRID) [PMID 35913115]; CCNF (BioGRID) [PMID 36114006]; CDC5L (IntAct/BioGRID) [PMID 20467437]; CHRM4 (IntAct/BioGRID) [PMID 28514442, 33961781]; CMTM5 (BioGRID) [PMID 33961781]; CNOT2 (IntAct/BioGRID) [PMID 26496610]; COPS5 (BioGRID) [PMID 31950832]; COPS7B (BioGRID) [PMID 22863883]; CPNE2 (IntAct/BioGRID) [PMID 28514442, 33961781]; CSNK2A1 (IntAct/BioGRID) [PMID 22113938]; CUL3 (BioGRID) [PMID 35563538]; CXCR4 (BioGRID) [PMID 33961781]; CYB5B (BioGRID) [PMID 33961781]; DDB2 (BioGRID) [PMID 23159851]; DHX34 (BioGRID) [PMID 33961781]; EFTUD2 (BioGRID) [PMID 28515276].
USP24 interacts with EGLN3 (BioGRID) [PMID 26972000]; EP300 (BioGRID) [PMID 33257797]; FAM168A (BioGRID) [PMID 33961781]; FIS1 (BioGRID) [PMID 33961781]; FOXK1 (BioGRID) [PMID 22863883]; FPR1 (BioGRID) [PMID 33961781]; GOLGA1 (BioGRID) [PMID 34079125]; GPR17 (BioGRID) [PMID 33961781]; GPR182 (BioGRID) [PMID 33961781]; GPRC5D (BioGRID) [PMID 33961781]; GSDMB (BioGRID) [PMID 34326684]; GYPA (BioGRID) [PMID 33961781]; H2AP (BioGRID) [PMID 33961781]; HCST (BioGRID) [PMID 33961781]; HDAC1 (BioGRID) [PMID 34709266]; HIF1AN (IntAct/BioGRID) [PMID 26972000, 28514442, 33961781]; HMGA1 (BioGRID) [PMID 35163710]; HNRNPD (IntAct/BioGRID) [PMID 26496610]; HSPA1A (BioGRID) [PMID 33961781]; HSPA1B (BioGRID) [PMID 33961781]; HSPA7 (BioGRID) [PMID 33961781]; HTT (IntAct/BioGRID) [PMID 32814053, 35831314]; IFT20 (BioGRID) [PMID 33961781]; IGHM (BioGRID) [PMID 33961781]; JUNB (IntAct/BioGRID) [PMID 20195357].
USP24 interacts with KDM1A (BioGRID) [PMID 34709266]; KDM6B (BioGRID) [PMID 30224337]; LMBR1L (BioGRID) [PMID 31073040]; LRRK2 (IntAct) [PMID 31046837]; LYPD3 (IntAct/BioGRID) [PMID 26186194, 28514442, 33961781]; MYH6 (IntAct/BioGRID) [PMID 26496610]; NBR1 (BioGRID) [PMID 33545068]; NCS1 (IntAct/BioGRID) [PMID 28514442, 33961781]; NPTN (BioGRID) [PMID 33961781]; NR2C2 (BioGRID) [PMID 30463901]; NR3C1 (BioGRID) [PMID 31182584]; PGRMC1 (BioGRID) [PMID 31067491]; PHF21A (BioGRID) [PMID 34709266]; PIBF1 (BioGRID) [PMID 33961781]; PIH1D1 (BioGRID) [PMID 28515276]; PLEKHA4 (BioGRID) [PMID 31091453]; RCOR1 (BioGRID) [PMID 34709266]; RHOJ (IntAct/BioGRID) [PMID 26186194, 28514442, 33961781]; RP2 (IntAct/BioGRID) [PMID 26186194, 28514442, 33961781]; RUFY1 (BioGRID) [PMID 36282215]; SH2D3C (IntAct/BioGRID) [PMID 31980649]; SIRT7 (BioGRID) [PMID 22586326]; SLC33A1 (IntAct/BioGRID) [PMID 26496610]; SLC35G1 (BioGRID) [PMID 33961781]; SMAD4 (BioGRID) [PMID 31932471].
USP24 interacts with SMARCA4 (BioGRID) [PMID 33257797]; SNCA (BioGRID) [PMID 36634849]; SOX2 (IntAct/BioGRID) [PMID 23667531]; SPSB4 (BioGRID) [PMID 33961781]; STIP1 (BioGRID) [PMID 33239621]; SUV39H1 (IntAct/BioGRID) [PMID 28514442, 33961781]; SYMPK (BioGRID) [PMID 26344197]; TBK1 (BioGRID) [PMID 36334706]; TNIK (IntAct) [PMID 31413325]; TP53 (BioGRID) [PMID 25578727]; TRIM25 (BioGRID) [PMID 29117863]; TRIM67 (BioGRID) [PMID 36215168]; UBC (BioGRID) [PMID 28190767, 29576527, 33141564, 34642328, 36114200]; USP7 (BioGRID) [PMID 30224337]; VIPR2 (IntAct/BioGRID) [PMID 28514442, 33961781]; VIRMA (BioGRID) [PMID 29507755]; WWC1 (IntAct) [PMID 28514442]; WWOX (BioGRID) [PMID 30619736]; WWP2 (BioGRID) [PMID 25071155, 31048545]; XYLT1 (BioGRID) [PMID 33961781]; YWHAG (BioGRID) [PMID 35831314]; ZRANB1 (BioGRID) [PMID 33853758, 35944360].